# transmembrane receptor protein serine/threonine kinase signaling pathway

Organism: Homo sapiens
Source: Harmonizome dataset GO Biological Process Annotations 2015
Set type: biological process

A series of molecular signals initiated by the binding of an extracellular ligand to a receptor on the surface of the target cell where the receptor possesses serine/threonine kinase activity, and ending with regulation of a downstream cellular process, e.g. transcription. (Gene Ontology, GO_0007178)

Genes (199):
GDF9, SKI, TGFB2, SCX, ARRB2, NOG, UBA52, BMP2, TGFBR1, PARP1, ZFYVE9, NLK, LEF1, PTK2, ACVR2A, PDGFB, AMHR2, PTPRK, CRIPTO, ENG, CCNT2, USP15, BMP6, SMAD9, UBE2D3,
CDK9, PML, RBL1, SP1, PXN, PPP1CA, UCHL5, MSTN, CHRD, PDGFA, WFIKKN2, LTBP1, USP9X, LTBP2, CDK8, ACVR1, NCOR1, PPP1CC, TMEM100, TGFB1, F11R, JUNB, UBE2D1, NCOR2, MAP3K1,
ZCCHC12, JUN, MSX2, TGFBR3, TRPS1, TAB1, TBXT, RGMA, MTMR4, BMPR2, FSTL1, USP9Y, UBB, PPM1L, LTBP4, HIPK2, SERPINE1, HJV, XPO1, LEFTY2, BMP15, BMPR1A, NEDD4L, VSIR, BMP8A,
FUT8, MYH6, DUSP15, NEDD8, LTBP3, BAMBI, CCNT1, CITED1, ACVR1C, MAPK14, BMPR1B, SMAD2, MYC, ZYX, PARD3, SKIL, SMAD7, KLF10, PPM1A, RGMB, FSHB, PPP1CB, COL1A2, GDF5, RUNX2,
GDF6, AKAP4, CCNC, SLC39A5, SMAD3, ETV2, FGF8, PRKCZ, SMAD5, SRC, GDF7, MAPK3, HFE, BMP4, COL3A1, IRAK1, UBC, MSX1, PARD6A, TGFB3, CDKN2B, DUSP22, BMP10, GREM2, ACVR2B,
TRIM33, MEGF8, FNTA, MAP3K7, ACVR1B, GDF2, LEFTY1, BMP5, TWSG1, INHBB, E2F5, TP53, EGR1, GDF15, RPS27A, STUB1, CER1, BMP8B, TGIF1, CBL, SMAD6, TGFBR2, FERMT2, FST, RYR2,
UBE2M, AKAP3, MEN1, ITGB1, ARHGEF18, NKX2-5, NODAL, HDAC1, ZFYVE16, SMAD1, WWTR1, CGN, GATA4, RNF111, TFDP1, FKBP1A, STRAP, CHRDL1, FURIN, BMP7, DLX5, ITGB5, E2F4, ZNF8, ECSIT,
SACK1G, APOA1, TFDP2, GDF1, GDF10, DSG4, ACVRL1, CITED2, ADAM9, SMURF1, INHBA, FOXH1, ID1, GCNT2, CFC1, SMAD4, CCL2, HPGD, PMEPA1, FOS, TGFBRAP1, SMURF2, RHOA, PPP1R15A

Link: http://amigo.geneontology.org/amigo/term/GO:0007178
